Organism: Mus musculus
Source: MouseCyc, ConsensusPathDB

Genes (11):
Inpp1 Inpp5a Inpp5b Inpp5d Inpp5f Inpp5j Inpp5k Itpka Itpkb Itpkc Minpp1

Pathway: superpathway of D-myo-inositol (1,4,5)-trisphosphate metabolism
